Organism: Homo sapiens
Source: ChEA3 tissue library, urinary
Content: genes co-expressed with the factor in samples of this tissue

Co-expressed genes (300):
SMAD5, ZNF845, DCP2, CCSAP, FEM1B, HNRNPA1P45, SOCS4, ALG10B, LSM11, ZNF678, RPL7P21, SMIM13, ZNF613, RP11-332G1.1, NOP56, RPL7AP71, GXYLT1, ZNF507, XRCC6P3, RP11-160C18.5, RBM12B, ZNF724, RBAK, LDHAL6FP, ZNF260,
RPSAP65, SUV39H2, MRPS30, RPL5P20, H3P44, TWF1P1, YME1L1P1, GPR63, WIZP1, ZNF734P, RP11-170L3.5, SLC30A10, THAP12, CTC-463N11.1, AC002519.6, RLIM, ZNF680P1, CCNT1, ACTL7A, ZNF649, CTD-2290P7.1, SRP68P2, RP11-249L21.4, GTF3C4, FAM231B,
CHML, RP11-15P13.1, WBP1LP8, RP11-507K13.4, ZNF790, RP11-317N8.4, RPL5P9, RP11-15H20.2, QRSL1P2, RP11-478B9.3, KB-67B5.12, POTEA, CTC-535M15.1, RP11-436P7.2, RP11-124D9.1, OR7E163P, RP11-566F5.2, AC136352.2, RP11-300D11.3, PRPF38AP2, CTC-455F18.3, ZNF525, CTC-303L1.1, FGFR3P6, RP1-212G6.4,
SLC25A38P1, RP11-293B20.2, LPAR4, TERF1P5, ZFP82, CTD-2272G21.2, ZNF551, AC019129.1, RBMXP2, BRI3BP, TMEM14DP, BEND4, FANCD2P2, ERI2, RPS7P12, CTC-308K20.3, KLHL11, EIF3LP1, RP11-757H14.2, PCDHA14, CH507-210P18.3, CTB-88F18.2, PANK3, RP11-419L20.2, RP11-420K14.1,
BEND3, RP11-157D18.2, GRPEL2, ZNF519P3, GS1-259H13.7, BICD1P1, ZNF850, RP11-182N22.7, NPM1P27, RP11-351I21.7, SPCS2P3, MKI67P1, E2F6P3, RPL27AP8, FBXO28, RPS4XP8, CTC-559E9.12, USP46, RPL21P110, ZFP30, PRPS1L1, RPL37AP1, MTX3, ZNF107, PIP5K1P2,
DCAF13P3, RP13-228J13.6, HNRNPABP1, OSTCP2, HNRNPA1P32, RPL9P28, LATS1, RBM12, SLC25A5P3, RP11-144L1.8, CYP51A1P2, DGKZP1, KRT18P65, KRT18P38, ZNF138, RP11-540B6.2, THAP12P8, LIN28B, TMEM170B, KCTD9P1, RPS2P35, ZNF726, VTI1BP2, KRT8P7, SALL1P1,
RP11-536P16.5, ZSCAN29, AC092664.1, CTBP2P4, ZNF813, JADE3, ZPR1, ZNF616, ZNF45, ZNF607, PCMTD1P2, TAF1D, ZNF304, TRMT5, SETP14, RP11-536C10.12, PURB, CHCHD2P9, UBE3AP2, CTD-2319I12.3, RPL7P24, ZNF615, KNOP1P4, RP11-565J7.1, POM121L14P,
HRK, RP11-69M1.3, ZNF749, VDAC1P1, RPS15AP36, HSPA8P4, MFAP3, ZBED4, RP5-874C20.7, ALG10, ZNF569, NUTM2HP, LL0XNC01-221F2.2, PKDREJ, RP11-613H2.2, PHLPP2, ZNF28, RAD1, RP11-175E9.2, ZNF254, PDZD8, HNRNPLP1, Z97634.3, ZNF543, TASOR2,
PALB2, ZZZ3, RPS2P4, LPGAT1, PRDX3P1, RPL3P12, ZNF529, CTD-3138B18.4, FLVCR1, RP11-384B12.3, DIS3L, CTD-2012J19.1, RNF169, BMPR1AP2, QSER1, CNOT6, FAXC, HNRNPA1P65, RP11-598P20.3, HNRNPKP2, ZFX, RMND5A, CICP5, PAICSP4, ZNF761,
RPL12P4, CTDSPL2, KBTBD6, AQR, CTB-78O21.1, ARL5B, AGO2, ACVR2B, SLC35G3, EEF1A1P19, NUP50, RPS3AP30, RLF, ZNF714, GRM3, CCP110, ZKSCAN2, ZMYM1, GAN, ZNF772, RP3-472M2.2, PAICSP5, ZSCAN20, ZNF473, ZBTB39,
ZNF420, KLHL15, REXO1L8P, SLC35B4, BP-2171C21.4, BTBD3, PRR25, ZNF805, ZNF573, ZIK1, RPS4XP1, RP11-395C3.1, FZD3, LCOR, RP11-428G5.7, ZNF197, AC093698.1, ZNF792, RBBP4P5, RP11-49C9.2, RPL6P27, ZNF577, ELOA, URB2, JMY,
CASP8AP2, ZNF536, TMED8, PGGT1B, ZNF317, MCM9, CCNJP1, NUP58, KHSRPP1, HSPA8P9, ZNF776, DDI2, ZNF770, SIX4, ARL5AP4, ABHD13, RP11-535M15.2, AC010878.3, RRP15, LMTK2, HSP90AA2P, CDC40, SYT9, ARK2N, SOCS7

Transcription factor: ZNF614 (zinc finger protein 614)
